Gene list: ZR751
Species: Homo sapiens
Database: Harmonizome dataset CCLE Cell Line Gene CNV Profiles
Set type: cell line
Association: gene-cell line associations by copy number variation of gene across cell lines
Measurement: copy number variation by microarray

High copy number (1202):
MIR664A SNORA36B MIR215 MIR194-1 IARS2 BPNT1 SLC30A10 EPRS1 RNU5F-1 RAB3GAP2 AURKAP1 GPATCH2 LYPLAL1 LINC00210 TGFB2-AS1 LYPLAL1-AS1 TGFB2 RRP15 APOL4 MTARC2 MARK1 C1orf115 MTARC1 HLX SF3B3
VAC14 IL34 VAC14-AS1 MTSS2 CD27 TAPBPL CD27-AS1 RD3 LINC00467 TRAF5 NEK2 SLC30A1 RCOR3 SERTAD4-AS1 SERTAD4 SYT14 INTS7 LPGAT1 MAP3K21 KCNH1 MIR4427 KCNK1 STUM PARP1 ACBD3
SRP9 MIXL1 H3-3A LEFTY1 PYCR2 SDE2 LEFTY2 TMEM63A KCTD3 HSD11B1 G0S2 UTP25 MIR4260 CAMK1G LAMB3 MIR4742 FBXO28 WDR26 CNIH4 MIR320B2 CNIH3 DEGS1 NVL TP53BP2 CCDC185
TLR5 HHAT SUSD4 TRAF3IP3 C1orf74 IRF6 ATN1 C12orf57 PTPN6 MIR200C MIR141 ENO2 PHB2 SCARNA12 C1RL-AS1 C1RL RBP5 C1R EMG1 LPCAT3 C1S NUDCD3 LINC02817 GOLGA8A MIR1233-2
MIR1233-1 SRGAP1 RPS10P7 MIR1231 MIR5191 NAV1 LBR TAF5L URB2 ABCB10 BATF3 NENF PACC1 SNORA16B JMJD4 ZNF847P LOC100130093 GARIN4 RPS6KC1 WNT9A SNAP47 MIR5008 PGBD5 ATF3 GJC2
PRSS38 IBA57 GUK1 NSL1 LINC00538 PROX1 ZNF678 TATDN3 FLVCR1-DT FLVCR1 SMYD2 MAP10 MIR3122 DTL C1orf35 MIR3620 MRPL55 WNT3A ARF1 ANGEL2 VASH2 NTPCR SIPA1L2 RNF187 CENPF
ACTA1 NUP133 SPHAR RAB4A EXOC8 SPRTN CAPN9 AGT DISC2 TTC13 MIR1182 FAM89A ARV1 FSAF1 GNPAT LOC149373 H2BC26 H2AC25 EGLN1 COG2 MIR4666A PSEN2 COQ8A ITPKB CDC42BPA
CR2 PLXNA2 CR1 CR1L LIN9 LINC00273 GPR37L1 ELF3 SHISA4 TIMM17A IPO9 LMOD1 PTPN7 ARL8A RNPEP PEX5 CLSTN3 MIR205HG MIR205 CAPN8 CD34 MIR29C MIR29B2 LOC148696 CD46
CLK2 ENTREP3 SCAMP3 KIF14 DDX59 ZNF281 BROX FAM177B MIA3 AIDA HHIPL2 TAF1A DISP1 LINC01347 TRIM17 H3-4 TRIM11 DUSP10 ERO1B MIR1537 NID1 GPR137B GNG4 LGALS8-AS1 PTPRVP
LYST TESPA1 RHOU NEUROD4 OR9K2 DUSP5P1 OR6C74 OR6C6 OR10A7 AIP PITPNM1 CABP2 CDK2AP2 CCSAP KICS2 BRINP3 PPP2R5A ENAH TSNAX SNRPD2P2 C1orf198 TRIM67 PTPN14 CD55 DYRK3
IL24 MAPKAPK2 RASSF5 IL10 IL20 IL19 ZP4 LOC100130331 USH2A CAPN2 PFKFB2 YOD1 C4BPA C4BPB FCAMR FCMR PIGR C1orf116 UBE2T RGS21 CRB1 ZBTB41 MIR4735 LINC00862 CCNQP1
TNNI1 CSRP1 LAD1 PHLDA3 TNNT2 IGFN1 TMEM9 SPATA45 RBPMS-AS1 LHX9 C1orf53 HEATR1 B3GALNT2 GGPS1 TBCE ACTN2 TBC1D10C PPP1CA CARNS1 GPR152 RPS6KB2 PTPRCAP CORO1B TMEM134 CABP4
LEMD1 LOC284578 CDK18 MIR135B LEMD1-AS1 SLC60A1 KLHDC8A ZBED6 ADORA1 KDM5B CYB5R1 FMOD BTG2 BTG2-DT PCAT6 MYOG ADIPOR1 CHIT1 CHI3L1 TMEM183A OPTC PPFIA4 PRELP SNORA77 LAX1
LINC00260 ATP2B4 SNRPE ZC3H11A GSTP1 DOC2GP NUDT8 NDUFV1 TBX10 LOC148709 MGAT4EP RABIF SRGAP2 MIR4753 EFNA1 C12orf56 DPM3 SLC50A1 SLC45A3 ELK4 GALNT2 LINC00582 PCNX2 ALG10B EIF2D
LGR6 LOC284581 AVPR1B SLC26A9 PM20D1 RUMY1 RAB29 SLC41A1 NUCKS1 NR5A2 MIR4677 ARHGAP24 LRRN2 NUAK2 MIR4671 LINC00628 RGS18 MDM4 PIK3C2B KISS1 GOLT1A ETNK2 REN PPP1R15B PPP1R12B
TMEM81 CNTN2 RBBP5 NFASC TMCC2 DSTYK DENND1B F13B ASPM SDCCAG8 COA6 LINC01354 TARBP1 MIR92B MUC1 THBS3 MTX1 PTPRC KIF21B ASCL5 CACNA1S RBPMS KCNT2 LGALS8 OBSCN
ENKD1 C16orf86 GFOD2 SLC12A4 DPEP3 DDX28 DPEP2 ZFP90 CTRL CDH3 FHOD1 SLC9A5 PLEKHG4 ALDH3B2 ACY3 EDARADD MTR LOC100130987 GRK2 ANKRD13D POLD4 SSH3 CLCF1 RAD9A CHTF8
HAS3 CDH1 TANGO6 EIF4EBP1 SOX13 LINC00303 IKBKE ARID4B KRTCAP2 TRIM46 XPOT LINC02389 HYDIN DNAH14 C11orf24 TBC1D30 KCNK2 GNS KDM2A FAM163A TOR1AIP2 TOR1AIP1 CEP350 NPHS2 RGSL1
LINC00272 GLUL TDRD5 TEDDM1 NEK7 CTSE THAP11 EDC4 NRN1L NUTF2 PSKH1 CENPT TSNAXIP1 MIR548Z MIR548C ZNF648 UNC93B1 STX6 LINC01699 MR1 IER5 KIAA1614 MSRB3 ATP6V1G3 AGRP
RIPOR1 MIR181B1 MIR181A1 PKP1 SLC7A6OS PLA2G15 SMPD3 SLC7A6 NFATC3 PRMT7 ESRP2 INAVA GPR25 CAMSAP2 KMT5B KLHL12 LINC01132 IRF2BP2 LINC00184 ALDH3B1 MIR4691 NDUFS8 TCIRG1 ACD PARD6A
DUS2 CARMIL2 PSMB10 LCAT CTCF HSD11B2 NRG1-IT3 RNASEL LOC284648 RGS16 RGS8 TEX35 SHCBP1L MIR4424 C1orf220 AKT3 LEMD3 TBK1 RASGEF1B TMTC2 ESRRG TPPP3 KCTD19 ZDHHC1 LAMC2
CACNA1E LAMC1 RANBP10 RASSF3 SMIM19 RHEX TOR3A FAM20B ANGPTL1 EMBP1 LINC00987 PZP2P PZP RALGPS2 MIR3121 DHX9 NPL CHKA ATP6V0D1 LOC642846 EMP1 GOT1L1 ADRB3 FLJ23867 LHX4-AS1
QSOX1 LHX4 MYBPH SMG7 SMG7-AS1 NCF2 APOBEC4 ARPC5 XPR1 LRRC36 VDAC3 LRP5 DKK4 POLB LOC440704 SLC20A2 CFHR5 CHRNB3 PTGS2 PLA2G4A SFRP1 GINS4 GOLGA7 GPAT4 CHRM3
FAM86C2P CLEC6A PHC1 M6PR RIMKLB KLRG1 A2M-AS1 A2M LINC00612 TSEN15 COLGALT2 IFFO1 GAPDH MRPL51 LINC01559 SCARNA10 NCAPD2 VAMP1 BRINP2 RASAL2-AS1 LOC730102 LRRC23 CPNE8 CFHR2 NMNAT2
PLAT SPATA17 DYRK2 IL26 IL22 ABL2 ZFC3H1 THAP2 FAABTP TBC1D15 MRS2P2 RAB21 TPH2 ZNF705A TRHDE-AS1 CLEC4A POU5F1P3 FCSK ZNF703 TTI2 MAK16 POFUT3 ACBD6 ST3GAL2 DDX19A
LAG3 PTMS CD4 LOC100506083 DDX19B AARS1 EXOSC6 KIAA0040 MIR486-1 NKX6-3 EDEM3 CLEC4E CLEC4D AICDA MFAP5 A2ML1 ODR4 OCLM PDC GNB3 GPR162 P3H3 TPI1 CDCA3 SPSB2
USP5 C1orf21 ING4 PIANP ACRBP NOP2 LPAR5 CHD4 SCARNA11 PAPPA2 MIR488 SEC16B WIF1 BRF2 RAB11FIP1 DSTNP2 GPR52 TNFAIP8L2-SCNM1 SCNM1 RPSAP52 LINC00937 AP3M2 CLEC1B CD69 LOC374443
KLRB1 CLEC2A CLEC2B CLEC12B CLEC12A KLRF2 KLRF1 CLECL1 CLEC2D IFNG LINC01252 CAND1 ZMAT4 TPR PRG4 MIR3123 FOXJ2 C3AR1 NECAP1 HMGA2 PLEKHA6 DDX12P ADGRA2 LOC728024 EPHX1
NANOG NANOGNB CLEC4C PLEKHG6 TNFRSF1A TSPAN8 SCNN1A RGL1 LTBR CD9 MIR181A1HG IKBKB COPS7A GBA1 MRPS14 CACYBP TNN SAXO6 FH MAGOHB KLRA1P PRH1 PRR4 TAS2R31 TAS2R10
TAS2R9 TAS2R20 TAS2R50 TAS2R13 PRH2 TAS2R14 TAS2R19 IVNS1ABP GS1-279B7.1 RPL13P5 ZNF384 OLR1 GABARAPL1 ASTN1 PKD1P1 RC3H1 VPS72 TMOD4 PSMD4 RFX5 ZNF687 PI4KB SLC19A2 PIP5K1A SCARNA3
CCDC181 BLZF1 PLPBP ERLIN2 MAP1LC3C CLEC1A CLEC9A CLEC7A NCKAP5 RASAL2 RAP1B SNORA70G EXO1 HMCN1 ACSM4 SCYL3 METTL18 CD163 DPPA3 APOBEC1 GDF3 CD163L1 SNORD111B COG4 SNORD111
LGR5 KLRC1 PTPRB SMG1P7 GRIN2B MLF2 GBA1LP TAS2R8 TAS2R7 RNF2 KLRD1 FIRRM NIBAN1 CHML OPN3 KCNMB4 TMEM52B COP1 KLRC4 NTMT2 MIR3119-1 MIR3119-2 SERPINC1 F5 SELP
SELL LOC100507250 TNFSF4 TNFSF18 PLD5 LOC100506023 METTL13 SNORD47 SNORD44 SNORD81 SNORD80 ZBTB37 GAS5 SNORD77 SNORD74 SNORD75 SNORD78 SNORD79 SNORD76 GAS5-AS1 MIR214 DNM3OS MIR3120 MIR199A2 IBTK
SUCO LINC01142 GORAB FMO6P MIR1295A MIR1295B FMO3 PTPRR YBX3 WDR64 KMO NHLH2 CASQ2 VANGL1 CNOT2 SELE CFHR4 LYZ YEATS4 CPSF6 MIR1279 ATF7IP FMO2 KAT6A FMO1
PRDX6 VAMP4 MYOC FASLG TPBG PRRX1 CENPL SLC9C2 PIGC RUMY4 PPIAL4G ANKRD20A12P C1orf105 NUP107 TRHDE MROH9 MIR942 TTF2 TRIM45 CD101 TOP1P1 BAG4 SLC22A10 LSM1 FMO4
VTCN1 SLC22A15 SWT1 RBM34 NDUFA9 DYRK4 AKAP3 ANK1 KIFAP3 SLC22A9 H2AJ H4C16 WBP11 BEST3 GUCY2C PLBD1 KLHL20 TNR CD58 DARS2 LOC730159 MGST1 MIR320B1 CD2 CFHR3
MIR651 VCX2 NTF3 LINC03042 RGS7 FRS2 LRRC10 CCT2 MIR3913-2 MIR3913-1 ANO2 STAR ASH2L MAN1A2 MAB21L3 TRMT1L ATP1A1 ATP1A1-AS1 FERRY3 RAD51AP1 KCNA6 GALNT8 FGF6 KCNA1 KCNA5
PRRC2C ART4 C12orf60 SMCO3 RAB3IP ANKRD45 STRAP SLC35E3 PTGFRN LMO3 RERG PLPP5 MIR4767 PLAAT5 VWF DDHD2 TENT5C BCL2L14 FAM66C LOC574538 SLC6A12 FGF23 IGSF3 LETM2 NSD3
ERP27 ARHGDIB PDE6H MGP EPS8 PTPRO CACNA1C NUTM2A-AS1 KLRK1 KLRC4-KLRK1 SKP1P2 RERGL ATP23 VCX TIGAR DERA PRB3 DNM3 LINC00940 MIR3649 DCP1B WNT5B CPM MDM2 LOC100506844
PNPLA4 DISC1 PUDP LINC00942 FBXL14 B4GALNT3 MIR3974 LRTM2 STYK1 PARP11 EFNA4 TSNAX-DISC1 PRB4 STS ADAM15 DCST1 LOC100505666 EFNA3 NRG1 ETV6 LOC100507424 RHNO1 FOXM1 ADIPOR2 NOMO3
PMVK CKS1B LENEP MIR4258 PYGO2 PBXIP1 SHC1 FLAD1 ZBTB7B DCST2 LOC283440 CRACR2A PPIAL4E NRIP2 ITFG2 FKBP4 KDM5A CCDC77 PRMT8 TSPAN9 SRGAP2B AXDND1 KLRC3 RAD52 CACNA2D4
SNORA14B CACNA1C-IT3 CHRNB2 SOAT1 ADAR SPRR4 SPRR1A CDYL2 TULP3 VCX3A PPP6R3 KCNN3 NINJ2 TOMM20 LCE6A SMCP SPRR2G SPRR2C LORICRIN LELP1 PRR9 SPRR2F LCE4A SPRR3 KPLCE
CTDSP2 MIR26A2 SPRR1B LCE2A SPRR2D SPRR2A SPRR2B LCE2D LCE3A LCE2B LCE2C CACNA1C-AS1 LCE1C CACNA1C-AS4 IVL RCSD1 MPZL1 STYXL2 S100A7P3 GPA33 LCE1B LCE1A MAEL S100A7A SLC2A3
PGLYRP3 PGLYRP4 LCE1F SPRR2E AVIL EEF1AKMT3 TSFM KPRP METTL1 CYP27B1 SHE UBE2Q1 POGK TADA1 FMO9P MPC2 ILDR2 S100A7 MUS81 CFL1 CTSW EFEMP2 CCDC85B FIBP FOSL1
SLC2A14 GAL CREG1 POU2F1 SART1 S100A9 CD247 MARCHF9 TSPAN31 CDK4 ERC1 RYR2 TDRD10 GPR161 DCAF6 TIPRL SFT2D2 WNK1 CFHR1 C11orf68 DRAP1 SLC2A13 TESMIN TSGA10IP RPS27
DENND4B SLC39A1 RAB13 JTB CRTC2 CREB3L4 OS9 S100A8 S100A6 CAPZA3 PLCZ1 HEATR4 IL6R OVOL1 SLC27A3 GATAD2B ATP1B1 ILF2 NPR1 SNAPIN MIR557 LOC100505918 XCL2 XCL1 SNX32
UNC5D LTAP1 HAX1 UBAP2L TBX19 ANKRD36BP1 ADCY10 KIF21A LCE5A CRCT1 LCE3E LCE3D S100A13 S100A14 S100A16 S100A1 REDIC1 SLCO1B3 ABCD2 NBPF14 TMCO5B AQP10 ATP8B2 RFPL2 SLC5A4
FBXO7 CST6 BANF1 EIF1AD CATSPER1 AGAP2 AGAP2-AS1 YWHAH AP5B1 S100A5 S100A4 S100A3 S100A2 TIMP3 YWHAH-AS1 MIR3658 EIF4ENIF1 DRG1 CFAP141 TPM3 MIR190B INTS3 AP1B1P1 CHTOP SLC5A1
NBPF15 CRNN

Low copy number (980):
STON2, STOM, MTHFD1L, GRIK3, HS3ST5, ASF1A, MIR548B, LOC100287632, VGLL2, RFX6, NUS1, COL10A1, GPRC6A, ZUP1, FAM162B, KPNA5, RWDD1, NT5DC1, RSPH4A, CALHM6, CALHM5, TSPYL4, FFAR3, PLN, BRD7P3,
TRAPPC3L, CALHM4, MUC6, MUC2, SIGIRR, PKP3, SNORA52, PTDSS2, POLR2L, IFITM5, TOLLIP-DT, LRRC56, TSPAN4, CHID1, EPS8L2, MIR210HG, TALDO1, PNPLA2, LOC171391, PIDD1, CRACR2B, RNH1, IFITM1, IFITM3, LOC143666,
GATD1, TOLLIP, MIR210, IFITM2, SLC35F1, CD151, POLE4, SLC25A22, HRAS, RASSF7, PGGHG, RPLP2, NLRP6, LMNTD2, CEND1, MUC5B, MCM9, FAM184A, TSPYL1, TPI1P3, FRK, MROCKI, MARCKS, HDAC2, BRSK2,
RPS17, GOLGA6L9, PHRF1, SCT, AP2A2, B4GALNT4, IRF7, TMEM80, CDHR5, SSX1, DRD4, ANO9, TAOK3, LINC02880, SERINC5, DEAF1, HIVEP3, COL6A5, SIRPB1, TSPY8, TSPY1, TTTY20, GOPC, DCBLD1, DSE,
FAM197Y5, FAM197Y2, RHD, TMEM132B, MBOAT1, PSMD13, ADAMTS20, SLC5A8, TTTY18, TTTY19, CIMAP1A, RIC8A, BET1L, SIRT3, AGBL1, SLC35F3, ROS1, KCNK7, CEP85L, SMIM35, TSPY4, TSPY3, LRMDA, SCYL1, FAM89B,
EHBP1L1, ZNRD2, ZNRD2-DT, SNAR-A13, SNAR-A2, SNAR-A12, SNAR-A1, SNAR-C2, SNAR-C5, SNAR-C1, TTTY22, MIR612, LTBP3, NEAT1, MALAT1, SIPA1, MIR4690, MIR4489, RELA, CDC42EP2, MAP3K11, MAJIN, GPHA2, BATF2, TM7SF2,
SAC3D1, SNX15, VPS51, ZNHIT2, ARL2-SNX15, NAALADL1, ZFPL1, CDCA5, ARL2, NOS3, PLAAT4, LGALS12, PLAAT2, SPINDOC, ZFTA, RTN3, PCNX3, POLA2, POLR2G, TAF6L, TMEM223, TMEM179B, ZBTB3, CROCC, PPP2R5B,
FAU, SYVN1, CDC42BPG, MRPL49, CATSPERH, EHD1, SNORD31, SNORD28, SNORD30, SNORD27, SNORD29, SNORD22, SNORD25, SNHG1, SNORD26, SLC3A2, CHRM1, SLC22A6, HNRNPUL2-BSCL2, TTC9C, SCGB1A1, AHNAK, GNG3, HNRNPUL2, LRRN4CL,
BSCL2, B3GAT3, ROM1, UQCC3, UBXN1, EEF1G, CSKMT, TUT1, C11ORF48, SNORA57, GANAB, INTS5, MARK2, RCOR2, ATL3, SLC22A20P, FRMD8, FTH1, SCGB1D2, SCGB2A1, SCGB1D1, CAPN1, MAP4K2, SLC22A11, SLC22A12,
MEN1, RASGRP2, NRXN2, SLC22A25, MIR611, FEN1, TMEM258, STX5, NXF1, WDR74, FADS1, RAB3IL1, MIR1908, BEST1, FADS2, LOC100505718, GRM5, SLC25A45, TIGD3, DPF2, SCGB1D4, OR4C46, OR4A5, ASRGL1, SLC2A9,
CT45A1, DONSON, SON, KCNK4, CCDC88B, PRDX5, SF1, CATSPERZ, RPS6KA4, BAD, MIR1237, PYGM, TRMT112, PPP1R14B, GPR137, ESRRA, MIR192, MIR194-2, SLC22A8, FADS3, MTA2, EML3, NAA40, COX8A, GUCA2B,
DAGLA, MYRF, MYRF-AS1, LRRC10B, SYT7, MIR4488, TMEM216, DDB1, TKFC, CYB561A3, VWCE, CPSF7, TMEM138, YBX1, P3H1, C1orf50, CLDN19, LOC100129924, TPTE, ERMAP, SVBP, DPH6-DT, CRYZL1, GART, FLRT1,
ATP5PO, SLC5A3, MRPS6, FKBP2, PLCB3, MS4A13, MS4A10, MS4A15, CCDC86, MS4A8, PTGDR2, PRPF19, TMEM132A, ZP1, TMEM109, SLC15A3, MTF1, MANEAL, C1orf122, YRDC, MS4A6E, MS4A7, MS4A5, GUCA2A, CFAP299,
SMIM11, KCNE2, LINC00310, RPLP0P2, RIMKLA, SAXO4, ZNF691, ZMYND12, PPCS, IL10RB-DT, IL10RB, DNAJC28, LINC00649, IFNAR2, LINC01548, ZC3H12A, IFNAR1, TRPT1, DNAJC4, VEGFB, NUDT22, ATG2A, LINC00301, SLC22A24, BAGE2,
BAGE3, BAGE4, FHL3, UTP11, POU3F1, SF3A3, INPP5B, MS4A14, MS4A12, HLA-DQA1, CD5, INCENP, OR5AK4P, OR5AK2, FERMT3, MACROD1, HECTD3, OLIG1, LITATS1, MFSD2A, SPDYC, CD6, TMEM50B, IFNGR2, MIR3659,
LINC01343, MS4A6A, OOSP2, MS4A3, FOXJ3, NDUFS5, MRPL16, PLAAT3, OR5M1, OR9G1, OR5AP2, OR9G9, OR5AR1, BEST4, PLK3, BTBD19, DYNLT4, OR9G4, EIF2B3, SDHAF2, MUTYH, TOE1, HPDL, LINC01144, MMACHC,
CCDC163, PRDX1, AKR1A1, CCDC30, STIP1, TRIM51HP, OR4A16, OR4A15, CT45A2, CT45A3, SLC2A1, OR8I2, OR8H2, OR5AS1, OR5F1, OR7E5P, OR10AG1, TRIM51, OR5D16, MIR4255, SNORA55, BMP8A, HEYL, OLIG2, MYCL,
TRIT1, OR5L2, OR5D18, OR5J2, OR8K5, OR8J3, OR8H3, MS4A4A, TMEM132D, MS4A2, CLIC6, OR4C16, OR10V1, CBLIF, SCGB2A2, VPS37C, LRRC3, LRRC3-DT, KRTAP10-1, KRTAP10-2, TSPEAR-AS2, KRTAP10-3, CFAP410, KRTAP10-6, KRTAP10-4,
KRTAP10-5, LRRC55, APLNR, SUMO3, MIR3162, OSBP, OR4D11, OR4D9, OR5AN1, LINC01547, NASP, CCDC17, KRTAP10-8, KRTAP12-2, KRTAP12-1, KRTAP10-9, KRTAP12-3, KRTAP12-4, KRTAP10-11, KRTAP10-10, MACF1, RPS15AP10, ELOVL1, CDC20, MPL,
MED8, HYI, OR5M10, TMEM69, GPBP1L1, PKNOX1, KLHL27, NDUFV3, U2AF1, OR5I1, OR5W2, EDN2, PABPC4, CITED4, PPIE, PAXBP1-AS1, SLFNL1, SLFNL1-AS1, CTPS1, EPCIP, SCMH1, SYNJ1, CFAP298, RHBDL2, GJB3,
GJA4, GJB5, GJB4, OR5A1, OR5A2, OR5M11, OR5D14, OR5D13, OR5L1, OR5T2, UBE2G2, C1orf210, TIE1, CFAP57, TMEM125, CFAP144, EBNA1BP2, PRG2, PRG3, CSF3R, OSCP1, MRPS15, TCN1, LINC00160, OR4C15,
OR10V2P, LINC00323, MIR3197, PLAC4, DTX4, MPEG1, FAM111A, DSCAM-IT1, AIRE, PFKL, ICOSLG, SSRP1, CNOT12, P2RX3, PTCH2, EVA1B, MNMIP1, STK40, OR5T3, PWP2, GATD3, NSUN4, FAAH, UQCRH, TSPAN1,
LRRC41, POMGNT1, LURAP1, PGA5, PATL1, OR4D10, AGO1, MGAT5, PICSAR, LINC00163, SZT2, CBS, NT5C1A, PPIEL, LINC00159, MIR30C1, MIR30E, NFYC-AS1, PAXBP1, EPCIP-AS1, KCNQ4, TCP10L, BACE2, URB1-DT, SNORA80A,
OR8U3, OR5M9, OR5M3, OR5M8, OR8U1, OR8J1, EVA1C, DLEU2L, SLC43A1, TIMM10, SLC43A3, LOC100129027, MIS18A, RSPH1, TFF1, HMGN1, BRWD1-AS1, STX3, MYCBP, GJA9-MYCBP, RRAGC, GJA9, OTUB1, RRP1, CSTB,
LOC284837, RRP1B, PDXK, FAM111B, GLYATL1, DNMT3L, THRAP3, DMBX1, OR8K3, OR8H1, OR8K1, OR5T1, L1TD1, ITGB2, ITGB2-AS1, TFF2, TMPRSS3, RAD54L, TXNRD1, EID3, SLX9, TFF3, SSR4P1, BMP8B, TM2D1,
ALG6, FOXD3, USP1, RIMS3, ARTN, BTBD18, SELENOH, TMX2, UBE2L6, MIR130A, YPEL4, SMTNL1, SERPING1, CLP1, RTN4RL2, SPATC1L, FTCD, PCBP3, COL6A1, ATP6V0B, MRAP, URB1, RIPK4, SH3BGR, COL6A2,
LINC00111, HPCAL4, MX2, KRTAP10-7, LSM10, KDM4A-AS1, KDM4A, CRYAA, MIR4794, CBR1, SETD4, OR4D6, TESK2, AGPAT3, AGO4, CBR3, MIR4711, OXCT2, CHAF1B, MORC3, UMODL1-AS1, COL18A1-AS2, CYP2J2, LOC642852, POFUT2,
ITSN1, ZBTB21, ZNF295-AS1, MAST2, B3GALT5-AS1, B3GALT5, MED19, ZDHHC5, ITGB3BP, ATG4C, ANGPTL3, NFYC, LINC00114, SOD1, SCAF4, PRKAA2, HPSE2, MIR802, PSMG1, DPH2, BRWD1, CTNND1, KRTAP10-12, RCAN1, TACSTD2,
GET1, LCA5L, LINC00479, LINC01426, IGSF5, MCM3AP-AS1, PHC2, ZNF362, MIR3605, ZSCAN20, LSS, SIK1, TRAPPC10, TRPM2, ZFP69B, ZNF684, MS4A1, SIM2, RPE65, DEPDC1, SERBP1, IL12RB2, GLYATL2, GLYAT, EFCAB7,
KRTAP19-8, C8B, PGM1, TMX2-CTNND1, ST3GAL3, LOC100507634, MIR4426, TMEM61, MIR4422, DSCR4, DSCR8, DSCR10, LINC00112, HMGB4, MIR1262, MX1, MIR101-1, MIR3671, SLC37A1, LINC00313, KCNE1, MCM3AP, CYP4B1, CYP4Z2P, CYP4A11,
HOOK1, TAL1, PDZK1IP1, CYP4Z1, C1orf87, IPO13, PTTG1IP, ORC1, CC2D1B, FOXD2-AS1, PRPF38A, FOXD2, FOXE3, KTI12, BTF3L4, CMPK1, ZFYVE9, PLPP3, ANKRD13C-DT, CTH, MYSM1, SMAP2, MIR3117, INSL5, IL23R,
TRIM62, AK2, AZIN2, PIGP, LCE3B, JUN, DMRTA2, HPCA, TMEM54, COA7, DOCK7, TUT4, GPX7, SHISAL2A, HUNK, LINC00466, KRTAP11-1, KRTAP21-3, KRTAP21-2, KRTAP21-1, FYB2, KRTAP7-1, BSND, FAM151A, ETS2,
OR6Q1, OR9I1, OR10W1, OR9Q2, CSMD2-AS1, PCP4, CNTF, ZFP91, ZFP91-CNTF, JUN-DT, GADD45A, DIRAS3, DIP2A-IT1, YBEY, LINC00319, KYNU, ZMYM4, PTPRF, EXO5, EFCAB14, CYP4A22, LINC00853, MIR761, LINC00189, TXNDC12,
GRIK1-AS1, RAB3B, CPT2, MAGOH, CZIB, SRSF11, ECHDC2, OR10Q1, ZYG11A, DNAI4, DYNLT5, C1orf141, DSCR9, LOC283194, MACO1, ANKRD13C, S100PBP, RNF19B, FNDC5, LINC00113, TTC4, RUNX1-IT1, C8A, KRTAP8-1, MROH7,
USP24, RNF11, OR5B2, OR5B12, OR5B21, LPXN, FAAHP1, GNG12, AK4, C21orf58, PCNT, PIN1P1, KIAA0319L, ZFP69, TTC39A, PODN, NHSL3, LTN1, COL18A1-AS1, LOC100507564, UBE2U, LOC100133286, PIK3R3, LRRC40, OR1S1,
OR1S2, SLC35D1, MIER1, SGIP1, VPS26C, TTC3, SCN3B, RIPPLY3, YARS1, ADARB1, ZYG11B, OR8U8, MROH7-TTC4, KRTAP20-1, KRTAP20-4, KRTAP6-2, KRTAP6-1, KRTAP6-3, KRTAP22-2, KRTAP22-1, MIR5095, KRTAP20-2, KRTAP20-3, AKIRIN1, YIPF1,
DIO1, IFT25, TTC22, MIR4781, TMEM59, MRPL37, CYB5R5, TCEANC2, LDLRAD1, PRDM15, LRRC42, FAM3B, OR5B3, OR5B17, OR9Q1, DMRTB1, KCNJ15, SLC25A3P1, KRTAP15-1, KRTAP13-3, KRTAP13-4, RAVER2, OSBPL9, KRTAP13-1, KRTAP13-2,
KRTAP27-1, KRTAP23-1, MIR4327, KRTAP26-1, CLDN17, TMEM50A, SYNC, CCT8, MAP3K7CL, USP16, BACH1, RWDD2B, TSLIG1, RBBP4, SLC19A1, ABCG1, S100B, LINC00314, UMODL1, KRTAP19-7, ZBTB8B, ADAMTS5, MIR4759, NDC1, HSD52,
OR4F5, KRTAP19-1, KRTAP19-2, KRTAP19-3, KRTAP19-6, KRTAP19-5, KRTAP19-4, CACHD1, OMA1, NRDC, KRTAP25-1, LINC00307, CLDN8, KRTAP24-1, HEMK2, EPS15, TRIM48, ELAVL4, LINC00161, WDR4, ZBTB8A, KCNJ6, PCSK9, CDCP2, PARS2,
TSSK3, FAM229A, BSDC1, MSRA, LRP8
